Retinoic acid receptor RXR-gamma (RXRG)
Therapeutic Target Database, successful target

Gene: RXRG
Synonyms: Retinoid X receptor gamma; Nuclear receptor subfamily 2 group B member 3; NR2B3
Class: Nuclear hormone receptor
Function: Retinoic acid receptors bind as heterodimers to their target response elements in response to their ligands, all-trans or 9-cis retinoic acid, and regulate gene expression in various biological processes. The RAR/RXR heterodimers bind to the retinoic acid response elements (RARE) composed of tandem 5'-AGGTCA-3' sites known as DR1-DR5. The high affinity ligand for RXRs is 9-cis retinoic acid. Receptor for retinoic acid.

Drugs by highest clinical status
Approved: Vitamin A (binder); Alitretinoin (agonist)
Phase 2: NRX-4204 (modulator)
Phase 1: 9cUAB-30 (modulator); IRX4204 (modulator)
Terminated: SR-11237 (modulator)
Investigative: AGN-34 (inhibitor); LG100754 (antagonist)
